Organism: Homo sapiens
Source: Gene Ontology annotations
Aspect: molecular function
Evidence codes: IDA direct assay

Shown not to apply (2):
- CRY1 (cryptochrome circadian regulator 1): enables, IDA PMID:8909283
- CRY2 (cryptochrome circadian regulator 2): enables, IDA PMID:8909283

GO term: DNA (6-4) photolyase activity
Catalysis of the reaction: pyrimidine-pyrimidone (6-4) photoproduct (in DNA) = 2 pyrimidine residues (in DNA). Catalyzes the reactivation of ultraviolet-irradiated DNA.
Identifier: GO:0003914
Parent terms: is a DNA photolyase activity
